Gene set: cel
Species: Homo sapiens
Database: Harmonizome dataset GeneRIF Biological Term Annotations
Description: carboxyl ester lipase. The protein encoded by this gene is a glycoprotein secreted from the pancreas into the digestive tract and from the lactating mammary gland into human milk. The physiological role of this protein is in cholesterol and lipid-soluble vitamin ester hydrolysis and absorption. This encoded protein promotes large chylomicron production in the intestine. Also its presence in plasma suggests its interactions with cholesterol and oxidized lipoproteins to modulate the progression of atherosclerosis. In pancreatic tumoral cells, this encoded protein is thought to be sequestrated within the Golgi compartment and is probably not secreted. This gene contains a variable number of tandem repeat (VNTR) polymorphism in the coding region that may influence the function of the encoded protein. [provided by RefSeq, Jul 2008] (NCBI Entrez Gene Database, 1056)
Set type: biological term
Association: gene-biological term associations from literature-supported statements describing functions of genes
Measurement: association by literature curation

Genes (10):
CASP3, CCL5, CEL, CERS1, CYP19A1, ERBB2, NFKB1, NGFR, RAP1GAP, ZBTB7A
